mitochondrial ribosome assembly
Homo sapiens, Harmonizome dataset GO Biological Process Annotations 2023

The aggregation, arrangement and bonding together of the mitochondrial ribosome and of its subunits. (Gene Ontology, GO_0061668)

Link: http://amigo.geneontology.org/amigo/term/GO_0061668
Set type: biological process
Association: gene-biological process associations from curated gene annotations
Measurement: association by literature curation

Genes (10):
MRM2, NOA1, MTERF4, DHX30, MPV17L2, DDX28, MRPS2, NGRN, MTERF3, FASTKD2
